# sensory perception of chemical stimulus

Organism: Homo sapiens
Source: Harmonizome dataset GO Biological Process Annotations 2015
Set type: biological process

The series of events required for an organism to receive a sensory chemical stimulus, convert it to a molecular signal, and recognize and characterize the signal. This is a neurological process. (Gene Ontology, GO_0007606)

Genes (189):
OR11L1, OR51V1, OR51I1, HRH1, DRD1, HRH4, OR5K4, CHRM5, OR5H1, OR9Q1, OR5D14, UBR3, HRH2, OR51B6, OR5M10, HTR4, OR5AC2, HRH3, FZD2, OR51M1, OR5H15, P2RX3, OR5D13, PKD1L3, TAAR2,
OR10A5, OBP2B, TAS1R3, MKKS, BEST2, C5AR1, OR7A5, OR1Q1, OR5K1, SCNN1G, OR52A1, WNT10B, NCAM2, OR10A3, OR2M4, OR5W2, GNAT3, GPR21, DRD4, PKD2L1, OR5J2, OR5B2, OR6Q1, OR9G4, OR8B2,
OR6P1, NXNL2, OR8K1, CNGA4, SLC24A4, OR5A1, OR6C2, TAAR6, OMP, OR5B12, CALHM1, BBS4, ADCY3, REEP2, OR1C1, OR5AU1, CHRM4, OR5B17, OR8K5, OR2D2, OR8U1, ASIC1, OR5AK2, OR5M9, TAS2R3,
OR8H2, OR9I1, OR8H3, LCN1, LEF1, GNAS, OR52D1, OR5K2, OR51I2, CHRM3, GFY, OR5P3, OR5L2, SLC6A3, OR8D1, OR52A5, OR5AR1, SCNN1A, OR8G1, OR8K3, OR8J3, TAS2R5, OR5I1, TRPM5, OR1E2,
TTC8, OR14I1, OR10Q1, OR6A2, OR51B5, GPR161, CNGB1, OR14A16, TAS1R1, OR5A2, CHRM2, OR5AP2, OR5B3, OR5P2, OR5F1, OR1D2, OR5M3, GNAL, OR5M11, OR8B12, GPR52, ASIC2, OR9K2, GRM8, OR8B3,
OR10J1, GNB1, OR1D5, GRM7, OR3A2, OR8D4, P2RX2, OR14C36, OR1E1, TAS2R20, GNAT1, OR6C3, OR8D2, ASIC3, GNG13, OR5AN1, OR8J1, OR6B2, OR8B8, OR5B21, DRD2, TAAR8, PLCB2, OR8I2, OR5C1,
TAS1R2, OR10W1, B3GNT2, OR8U3, OBP2A, OR10V1, PDE4A, OR5L1, CHRM1, OR5K3, OR5H14, OR8H1, OR8A1, OR6B3, OR5D16, OR5H2, CNGA2, ITPR3, DRD3, OR5M8, OR13A1, TAS2R60, SCNN1D, SCNN1B, OR4D1,
OR14J1, OR51B4, OR2S2, OR9Q2, TAAR1, OR5AS1, GJB4, NAV2, OR5H6, OR8B4, OR5M1, DRD5, OR5D18, TAS2R4

Link: http://amigo.geneontology.org/amigo/term/GO:0007606
